Organism: Homo sapiens
Source: miEAA, miRBase Seed family mature

microRNAs (1):
- hsa-miR-4285

microRNA set: CGGCGAG
